germ cell migration (GO:0008354)
Homo sapiens, miEAA, GO Annotations indirect mature

microRNAs (55):
hsa-miR-6826-3p, hsa-miR-296-3p, hsa-miR-379-5p, hsa-miR-490-3p, hsa-let-7b-5p, hsa-miR-6742-3p, hsa-miR-8083, hsa-miR-3156-5p, hsa-miR-199a-5p, hsa-miR-128-3p, hsa-miR-6852-5p, hsa-miR-376c-3p, hsa-miR-6733-5p, hsa-miR-140-5p, hsa-miR-6795-3p, hsa-miR-1343-3p, hsa-miR-204-3p, hsa-miR-202-5p, hsa-miR-216a-3p, hsa-let-7g-5p, hsa-miR-27a-3p, hsa-miR-342-3p, hsa-miR-20a-5p, hsa-miR-6831-5p, hsa-let-7c-5p,
hsa-miR-135b-5p, hsa-miR-27b-3p, hsa-miR-4646-5p, hsa-miR-466, hsa-miR-3681-3p, hsa-miR-142-3p, hsa-miR-6783-3p, hsa-miR-181c-5p, hsa-let-7d-5p, hsa-miR-1283, hsa-miR-4668-5p, hsa-miR-181a-5p, hsa-miR-6888-3p, hsa-miR-26b-5p, hsa-miR-4480, hsa-miR-4643, hsa-miR-6739-5p, hsa-miR-6887-3p, hsa-miR-3529-5p, hsa-miR-939-3p, hsa-miR-4789-3p, hsa-miR-8063, hsa-miR-3927-3p, hsa-miR-204-5p, hsa-miR-3153,
hsa-miR-101-3p, hsa-miR-375-3p, hsa-miR-130a-3p, hsa-miR-98-5p, hsa-let-7f-5p
